Organism: Caenorhabditis elegans
Source: WormBase phenotype annotations

Genes whose perturbation gives this phenotype (1):
- nhr-67 (Nuclear hormone receptor family member nhr-67): (RNAi) WBPaper00035457; (RNAi) WBPaper00041549

Phenotype: linker cell morphology variant
Any variation in the morphological appearance of the linker cell compared to control animals.
Identifier: WBPhenotype:0002139
Parent terms: is a cell type morphology variant
